Brugada syndrome 7
Rattus norvegicus, Alliance of Genome Resources disease annotations

A Brugada syndrome that has material basis in heterozygous mutation in the SCN3B gene on chromosome 11q24.

Identifier: DOID:0110224
Synonyms: BRGDA7; SCN3B-RELATED CONDITION
Parent terms: is a Brugada syndrome; is a familial atrial fibrillation; is a autosomal dominant disease
Evidence codes: IEA electronic annotation

Associated genes (1):
- Scn3b (sodium voltage-gated channel beta subunit 3): implicated via orthology, IEA based on SCN3B (Hsa), Scn3b (Mmu)
